19266279-Table2
Homo sapiens, Harmonizome dataset GeneSigDB Published Gene Signatures

Study: PMID:19266279
Link: http://genesigdb.org/genesigdb/signaturedetail.jsp?signatureId=19266279-Table2
Set type: PubMedID
Association: gene-PubMedID associations by PubMedID of publication reporting gene signature
Measurement: association by data aggregation

Genes (30):
CDKN3, MCM2, RRM2, BUB1B, KIF23, DLGAP5, CCNB2, TOP2A, ANLN, NUSAP1, TK1, EZH2, CDK1, RACGAP1, CCNB1, BIRC5, CENPF, BUB1, ZWINT, PCLAF, SQLE, NEK2, NME1-NME2, H2AZ1, CKAP2,
CEP55, MELK, CCNE2, CENPA, TTK
